Organism: Danio rerio
Source: FishEnrichr library GO Biological Process GeneRIF Predicted zscore
Set type: genes predicted for the term from their co-expression with genes already linked to it

Genes (90):
grem2b, ostn, bmp16, musk, rangrf, flt4, lpp, med12, ext2, etsrp, nkx2-5, mical2b, klf2a, cdk1, six1b, aqp1a.1, ednraa, lrp5, hbaa1, e2f7, casp8, flna, spns2, snx5, znf385c,
lbr, hes1, kdm2aa, atf6, opa1, msna, cyp26c1, tert, marchf8, havcr1, apln, myh11a, mespaa, fbxo5, jdp2b, rap1b, jak2a, rab5c, gata1a, gfi1b, dysf, vegfc, rab5ab, mthfd1a, tspan36,
foxc1b, cd164, tmem88a, lmo2, fam53b, il4r.1, dlx2a, smad7, sdc4, lzts2a, qtman, mafba, ghrb, slc11a2, gna13a, lepa, tpm4a, myod1, egfl7, srgap2, amh, dlx1a, csf3a, gnrh2, stab2,
csrnp1a, zfpm1, slc7a7, crb3a, il4, manf, igfbp1a, hey1, spry4, robo4, nr2f1b, usb1, hapln1a, barx1, tal1

Gene set: erythrocyte differentiation (GO:0030218)
